# PTPN1 (protein tyrosine phosphatase non-receptor type 1)

Organism: Homo sapiens
Source: TransmiR v3, literature

Repressed microRNAs (1):
- hsa-mir-122: feedback loop; PMID 22807119
